Set: Mental retardation epilepsy
Species: Homo sapiens
Database: Enrichr library Rare Diseases AutoRIF ARCHS4 Predictions
Set type: genes associated with a disease
Resource: https://amp.pharm.mssm.edu/geneshot/

Genes (200):
CDK5R2, TMEM151B, SLC6A17, YWHAG, GAS7, STXBP1, SYT11, ADCY1, ARNT2, CADM2, NMNAT2, CPLX1, KCNC2, DIRAS1, BRSK2, GABRD, NGEF, MTURN, PREPL, ADAM22, RUNDC3A, SEPTIN5, CALM1, MCF2L, B3GAT1,
NDRG2, SYN2, STX1B, TMOD2, CPLX2, GNAO1, ZNF365, CASKIN1, PNMA8B, SLC17A7, ENO2, GPRC5B, SNAP25, UNC13A, PNMA2, DLG4, PCDHGC5, ATP2B3, TSPAN7, TMEM59L, PSD, ATP9A, CA11, PDZD4, PACSIN1,
KIF3C, SNPH, AK5, CADM3, SYN1, APBB1, KCNC1, MAPRE3, SLC1A2, MAPT, GRIN1, SCN2B, MAPK8IP2, RAB6B, GABBR1, IQSEC3, ABCA2, CAMK2N1, NCAM1, HPCAL4, RAPGEF4, SLC8A2, CLSTN3, CLIP3, PHF24,
SCD5, ATP2B2, SRCIN1, KIAA0513, PAQR6, DIRAS2, KNDC1, KCNA1, FAIM2, SULT4A1, SEPTIN4, SLC6A7, SPTBN4, KCNT1, RBFOX1, RP5-1187M17.10, SV2A, TMEM130, SV2B, NSG2, JPH4, PRRT2, AGAP2, RIMS3, TUBB4A,
RAB3A, PPFIA4, KIF1B, NPTXR, KIF1A, NCS1, DNAJC6, SCAMP5, FBXL16, KIF5A, PIANP, RPH3A, GRIN2A, DOCK3, NRGN, NRXN1, DLG2, ADGRB2, GABRA1, FAM163B, VAMP2, CCK, ADGRL1, BSN, SLC6A1,
SYP, NRXN2, EPB41L1, CPNE6, CEND1, PPP2R2C, GALNT17, SEPTIN3, ARHGEF4, ATP1A3, NFASC, DLGAP1, CABP1, ATP6V0A1, CHD5, MAP1A, LONRF2, CHN1, PHYHIP, HCN2, UNC5A, SYNGR1, IDS, CLASP2, THRA,
CAMK2A, SLC12A5, CAMK2B, NAPB, SPTAN1, FAM131B, ENC1, ATP1B2, KCNS1, DNM1, RASGRF1, FAM168A, ASPNAT, LMTK3, NYAP1, CALM3, BRSK1, DCLK1, MAPK8IP1, JPH3, CTNND2, ADAM11, SNAP91, KCNQ2, PEX5L,
OLFM1, GDI1, MPPED1, ANK2, SYT1, CDK5R1, SLC22A17, SNCB, CHRM1, MAP2, KCNJ9, TPPP, KCNA2, NCDN, APLP1, KCNJ4, HPCA, APBA1, LGI3, PRKAR1B, NDRG4, LYNX1, YWHAH, VSNL1, SCN2A
